Gene set: Mitral atresia
Species: Homo sapiens
Database: Enrichr library Rare Diseases AutoRIF ARCHS4 Predictions
Set type: genes associated with a disease
Resource: https://amp.pharm.mssm.edu/geneshot/

Genes (200):
FLII, ACSM5, C1S, MYH9, NDST1, PXDC1, ARHGEF11, PRKACA, KNG1, GRINA, CFB, IGF2R, PLXNB2, MGAT1, ALB, MYO9B, SEC16B, SUPT6H, OGDH, STEAP3, TMEM63B, TRIP12, ABL1, RAB11FIP5, NIBAN2,
P4HB, NAGLU, TMBIM1, ARHGAP31, SNX33, MMP14, WDR81, AFM, TPM4, MAPKAPK2, MPRIP, MGAT4B, CRTAP, TSPAN9, GNS, ATRN, EHD2, MAT1A, TLN1, KIRREL1, TAOK2, SEPTIN9, UPF1, KIF13A, ORM2,
DLST, LAMC1, HPR, LMNA, SURF4, INPPL1, SLC39A14, CAVIN1, TNS1, COL18A1, ALDH4A1, NUCB1, ATP2A2, TIMP2, LRP1, ITGAV, KIF1C, EPAS1, TMEM127, TNS2, EIF4G1, PARVA, NOMO2, INF2, ITGB1,
C8A, F9, ACTN1, ATP13A3, MYO1C, LASP1, MYL9, ACO1, LAMB2, JCAD, FSTL1, TFE3, ITIH4, PIEZO1, UBR4, TPCN1, CD81, NPLOC4, SDF4, MOGS, IL6ST, FAM120A, ORM1, CNOT12, CAPNS1,
FURIN, MFN2, SLC22A1, NOP9, PLXND1, CHPF2, TBC1D2B, AGPAT3, PLOD1, GALNT2, NCOR2, ISY1-RAB43, EVC, HDLBP, GANAB, PPP1R12C, SLC12A4, HSD17B6, ENG, SLC2A2, C4A, ANO6, KANK2, NID1, C4B,
TBC1D9B, CFH, LAMB1, CYP2C9, PC, PALM2AKAP2, CRIM1, ITIH1, PNPLA6, ANXA11, ADAM9, SPTBN1, EFEMP2, CPB2, RRBP1, NEK7, HEG1, PLG, WDR1, SLC38A10, CTNNA1, TRIO, ADGRA2, SNX9, GAA,
BLTP2, CDC42BPB, AOX1, MBL2, MINK1, NOMO1, PLEKHM2, IL13RA1, TGFBR2, ERF, SLC39A7, POR, EPHX1, GBF1, MRC2, SPSB1, ZDHHC5, ACTN4, MYOF, SLC4A2, TRAM2, NOTCH2, CERS2, ANKRD52, FKBP10,
RXRA, LRP10, CIC, CYFIP1, ZC3H7B, NFE2L1, KDM5C, ECE1, H6PD, KHNYN, C8B, C1R, GNG12, FNDC3B, SH3PXD2A, SEC61A1, TNS3, CLIC4, AKT1, LAMP1, ATP2B4, ITGB5, CD151, TGOLN2, ZSWIM8
